GO term: neuromedin U receptor activity
Species: Drosophila melanogaster
Database: Gene Ontology annotations
Description: Combining with neuromedin U to initiate a change in cell activity.
Identifier: GO:0001607
Synonyms: NMUR activity
Parent terms: is a neuropeptide receptor activity
Aspect: molecular function
Evidence codes: IEA electronic annotation

Genes annotated directly (1):
- CapaR (Capability receptor): enables, IEA
